Organism: Caenorhabditis elegans
Source: WormBase phenotype annotations

Genes whose perturbation gives this phenotype (10):
- daf-4 (Cell surface receptor daf-4;Serine/threonine-protein kinase receptor;receptor protein serine/threonine kinase): (allele) WBPaper00002589
- srf-2 (Glycosyltransferase family 92 protein F59C6.8): (allele) WBPaper00002589
- daf-14 (Smad-related protein daf-14): (allele) WBPaper00002589
- daf-11 (Receptor-type guanylate cyclase daf-11;guanylate cyclase): (allele) WBPaper00002589
- daf-1 (Cell surface receptor daf-1): (allele) WBPaper00002589
- nhr-49 (NR LBD domain-containing protein;Nuclear hormone receptor family member nhr-49): (allele) WBPaper00029153
- nsy-1 (Mitogen-activated protein kinase kinase kinase nsy-1;mitogen-activated protein kinase kinase kinase): (allele) WBPaper00002589
- daf-7 (Dauer larva development regulatory growth factor daf-7): (allele) WBPaper00002589
- daf-8 (Smad protein daf-8): (allele) WBPaper00002589
- bah-3: (allele) WBPaper00029153

Phenotype: constitutive larval display
Animals display surface antigens throughout all larval stages, unlike Bristol N2 worms, which display the antigens only during one larval stage.
Identifier: WBPhenotype:0001690
Parent terms: is a stage specific cuticle antigenicity variant
